GNF-Pf-3037
Homo sapiens, DSigDB

Evidence: ChEMBL activity

Targets (6):
- ATAD5 (ATPase family AAA domain containing 5): Potency 12589.3 nM
- ESR2 (estrogen receptor 2): IC50 2611.21 nM
- NR2E3 (nuclear receptor subfamily 2 group E member 3): IC50 9358.0 nM
- POLB (DNA polymerase beta): Potency 10000.0 nM
- PTK2B (protein tyrosine kinase 2 beta): IC50 3974.0 nM
- SMN1; SMN2: Potency 10000.0 nM
